# CD4+ T cell, Undefined, Basal cell carcinoma

Organism: Homo sapiens
Source: CellMarker 2.0
Tissue: Undefined
Condition: Basal cell carcinoma

Marker genes (2):
- CD4 (CD4 molecule): experiment (PMID 31359002, 33868792)
- FOXP3 (forkhead box P3): experiment (PMID 31359002, 33868792)

Cell Ontology: CL:0000624
Papers: Clonal replacement of tumor-specific T cells following PD-1 blockade. Nature medicine 2019 (PMID 31359002) | Investigating Mechanisms of Response or Resistance to Immune Checkpoint Inhibitors by Analyzing Cell-Cell Communications in Tumors Before and After Programmed Cell Death-1 (PD-1) Targeted Therapy: An Integrative Analysis Using Single-cell RNA and Bulk-RNA Sequencing Data. Oncoimmunology 2021 (PMID 33868792)
